ZNF407 (zinc finger protein 407)
Homo sapiens, ChEA3 tissue library, prostate

Content: genes co-expressed with the factor in samples of this tissue

Co-expressed genes (300):
RP11-274B21.1, BLTP1, CHD9, USP34, BIRC6, HELZ, MGA, WDFY3, ALMS1, ASH1L, RALGAPA1, MYO9A, UTY, TET2, INO80D, SMG1, SETX, KANSL1, ATAD2B, BPTF, KMT2C, KMT2A, DYRK1A, SETD2, ATXN7,
ZNF507, DOCK5, CRYBG3, BRAF, CHD2, RELCH, AFF1, MED13L, SMG1P3, RC3H1, BRWD3, ZNF236, RNF169, CPLANE1, ERCC6L2, NIPBL, PHACTR2, ZNF451, MACF1, SMG1P1, BAZ2B, ZNF292, TNRC6B, UBN2, NFAT5,
ZBED6, RAPGEF2, CCSER1, ZNF782, PATJ, NF1, RBM33, PHC3, AFDN, RGPD8, ZNF808, ZNF841, XRN1, MBD5, GPATCH2L, ZNF586, ZNF460, FRYL, UTRN, NHLRC2, ZNF483, VPS13C, SMAD2, SCAF8, ANKRD36,
HERC1, CENPC, EPG5, USF3, ZNF462, ERC1, SHPRH, SPDYE16, HOOK3, REV3L, RGPD6, MPDZ, ZNF417, BRWD1, FBXL20, RP11-188C12.2, PCF11, ZFC3H1, CFLAR, MON2, VPS13D, EP300, LATS1, DMTF1, RESF1,
CDK12, NBEA, CHD6, PCM1, ARID1B, KDM7A, TP53BP1, ATF7IP, CNOT4, ZNF587B, ZNF141, ATG2B, AFG2A, ZNF160, NPIPB4, ELF2, RFFL, KAT6A, TRIP11, AKAP13, SMAD4, ZNF264, RGPD5, RNF213, MRTFB,
FER, ABCA5, TIGD1, VMP1, CHD7, CEP350, MDN1, REL, GOLGB1, ATM, DOCK9, FMN1, ARHGAP26, ATXN2, RUFY3, TLK2, ANKRD36B, KIAA0825, ZNF638, SECISBP2, MAML2, INTS6, ADGRV1, PLEKHA5, MDM4,
BACH1, RPS3P2, MTUS1, LRP6, LRRTM2, CREBRF, PIKFYVE, BOD1L1, SPICE1, TCP11L2, ZNF493, CLIP1, ZKSCAN8, AAK1, SLF2, DICER1, SLMAP, SYNE2, NKTR, RALGAPB, ANKRD50, CLASP2, RREB1, ARIH1, LRRC4,
ATXN1, GOLGA4, RICTOR, RORA, UBR2, THADA, CC2D2A, SETBP1, SBF2, TVP23C, CDKL5, EFCAB13, ZNF814, N4BP2L2, N4BP2, FAM120B, TBCK, ZNF280D, SOS1, DPY19L3, LRCH3, RAB3IP, POU5F2, FARP1, CCDC144BP,
KDM4C, TAOK1, DOP1A, ATXN7L1, ZNF431, NOPCHAP1, DDX17, SPG11, ARL17B, NFIB, ZNF621, RP11-437B10.1, AHI1, SMG1P5, USP53, ZNF562, RANBP2, WDR27, DENND4A, LRRC37A4P, SH3D19, RAB11FIP1P1, HIVEP1, TAB3, ZNF532,
LPP, MED13, NOTCH2NLA, PPP1R9A, INVS, MAP3K4, HELB, AC073333.1, ARID5B, ZNF721, AFF4, AGO3, ZNF577, ZNF333, ZNF708, LRRC37A3, NT5DC3, AC092881.1, KIF13A, GCC2, ZNF649, VPS53, PHF3, MLH3, PTPN3,
LRRC37B, MLLT10, LONRF2, COG5, COBLL1, TBC1D8, RSKR, ARID2, DENND4C, ZNF91, ZSCAN30, FAM241A, ARHGEF12, RBM47, RALGAPA2, AASS, B4GALNT2, ARHGAP12, NCOA6, ATXN3, CARINH, LRRC37A2, TSC1, CLASP1, LRCH1,
ZNF354B, NR2C2, GARRE1, WDR19, RUFY2, AP000769.1, EXOSC6, ZNF224, ATP9B, ESCO1, ZNF587, ABI2, CCDC125, KIAA1217, KATNAL2, ARHGEF38, FNIP1, ATP6V0A2, PCLO, ETF1P2, CYLD, ZBTB20, NBPF9, INSR, CEP95
